Organism: Mus musculus
Source: CellMarker 2.0
Tissue: Retina
Condition: normal

Marker genes (14):
- Grb7 (growth factor receptor bound protein 7): single-cell sequencing (PMID 30018341)
- Fgd2 (FYVE, RhoGEF and PH domain containing 2): single-cell sequencing (PMID 30018341)
- Abcc8 (ATP-binding cassette, sub-family C member 8): single-cell sequencing (PMID 30018341)
- Nab2 (Ngfi-A binding protein 2): single-cell sequencing (PMID 30018341)
- Tgfb3 (transforming growth factor, beta 3): single-cell sequencing (PMID 30018341)
- Steap1 (six transmembrane epithelial antigen of the prostate 1): single-cell sequencing (PMID 30018341)
- Nr3c2 (nuclear receptor subfamily 3, group C, member 2): single-cell sequencing (PMID 30018341)
- Slc16a9 (solute carrier family 16 (monocarboxylic acid transporters), member 9): single-cell sequencing (PMID 30018341)
- Crb3 (crumbs family member 3): single-cell sequencing (PMID 30018341)
- Plch2 (phospholipase C, eta 2): single-cell sequencing (PMID 30018341)
- Urb2 (URB2 ribosome biogenesis 2 homolog (S. cerevisiae)): single-cell sequencing (PMID 30018341)
- Ckm (creatine kinase, muscle): single-cell sequencing (PMID 30018341)
- Krt81 (keratin 81): single-cell sequencing (PMID 30018341)
- Gm26620: single-cell sequencing (PMID 30018341)

Cell type: Rheaume et al.Nat Commun.22, Retina
Cell Ontology: CL:0000740
Papers: Single cell transcriptome profiling of retinal ganglion cells identifies cellular subtypes. Nature communications 2018 (PMID 30018341)
